# secondary active sulfate transmembrane transporter activity

Organism: Candidozyma auris
Source: Gene Ontology annotations
Aspect: molecular function
Evidence codes: IEA electronic annotation

Enables the secondary active transfer of sulfate from one side of a membrane to the other. Secondary active transport is the transfer of a solute across a membrane, up its concentration gradient. The transporter binds the solute and undergoes a series of conformational changes. Transport works equally well in either direction and is driven by a chemiosmotic source of energy. Secondary active transporters include symporters and antiporters.

Genes annotated directly (2):
- CJI97_001014: enables, IEA
- B9J08_000995: enables, IEA

Identifier: GO:0008271
Synonyms: secondary active sulphate transmembrane transporter activity; sulphate porter activity
Parent terms: is a sulfate transmembrane transporter activity; is a secondary active transmembrane transporter activity
